Organism: Rattus norvegicus
Source: MSigDB C2, Enrichment Map gene sets
Note: members projected from human orthologs

Genes (8):
Adipoq, Hsd11b1, Lpl, Nr3c1, Pparg, Retn, Rxra, Tnf

Pathway: BIOCARTA_VOBESITY_PATHWAY
